GO term: chaperone-mediated protein complex assembly
Species: Macaca mulatta
Database: Gene Ontology annotations
Description: The aggregation, arrangement and bonding together of a set of components to form a protein complex, mediated by chaperone molecules that do not form part of the finished complex.
Identifier: GO:0051131
Synonyms: cellular chaperone-mediated protein complex assembly; protein complex assembly, multichaperone pathway
Parent terms: is a protein-containing complex assembly
Aspect: biological process
Evidence codes: IBA biological aspect of ancestor; IEA electronic annotation

Genes annotated directly: involved in, IBA (4):
- A0A1D5QRA2
- MKKS (MKKS centrosomal shuttling protein)
- PET100 (PET100 cytochrome c oxidase chaperone)
- PTGES3 (prostaglandin E synthase 3)

Genes annotated directly: involved in, IEA (10):
BBS12, CLU, HOPX, HSP90AA1, HSP90AB1, HSPA4, LONP1, PFDN6, PSMG3, RHBDF1

Genes annotated directly: involved in, IBA; IEA (4):
- BBS10 (Bardet-Biedl syndrome 10)
- DNLZ (DNL-type zinc finger)
- PSMG1 (proteasome assembly chaperone 1)
- TMEM35A (transmembrane protein 35A)
